Gene set: zinc ion binding (GO:0008270)
Species: Caenorhabditis elegans
Database: WormEnrichr library GO Molecular Function AutoRIF
Set type: genes linked to the term through PubMed papers that mention both

Genes (11):
cdf-2, ltah-1.2, ttm-1, ltah-1.1, icln-1, clh-3, AC3.5, anp-1, rnf-1, crn-4, Y67D8C.9
